increased protein oxidation during vegetative growth
Schizosaccharomyces pombe, PomBase single-locus phenotype annotations

A cellular process phenotype observed in the vegetative growth phase of the life cycle in which the occurrence of oxidation of one or more specific proteins, or of specific protein sites, is increased, resulting in the accumulation of proteins with oxidative modifications including carbonylated proteins.

Identifier: FYPO:0000219
Parent terms: is a increased protein modification during vegetative growth; is a increased protein oxidation
Child terms with annotated genes: increased protein oxidation during mitotic S phase (1)

Genes whose perturbation gives this phenotype (3):
- fxn1 (frataxin): fxn1delta (deletion, Substance quantification) PMID:23115244
- tpx1 (thioredoxin peroxidase Tpx1): tpx1delta (deletion, gel electrophoresis) PMID:24521463
- trr1 (thioredoxin reductase Trr1): trr1delta (deletion, Western blot assay) PMID:24521463; trr1delta (deletion, Western blot assay) PMID:24268782; trr1delta (deletion, Western blot assay) PMID:22344694

Further genes annotated to more specific terms (1):
trx1
